# Pseudosarcomatous fibromatosis

Organism: Homo sapiens
Source: Enrichr library Jensen DISEASES
Set type: genes associated with a disease
Resource: http://diseases.jensenlab.org/

Genes (9):
CALD1, CCNB3, CREB3L2, EYA2, MYH9, PPP6R3, SNX27, UBE2D1, USP6
